Ovarian Granulosa Cell Tumor
Rattus norvegicus, Rat Genome Database disease ontology annotations

This is a granulosa-stromal cell tumor that arises from the ovary. It is characterized by the presence of granulosa cells that comprise at least ten percent of the cellular population. The granulosa cells are often found in a background that contains theca and fibrous cells. There are two major subtypes recognized, adult and juvenile granulosa cell tumor. Clinically, patients may present with an abdominal mass. Symptoms depend on the patient's age. The most important indicator of prognosis is tumor stage. Age over forty years at the time of the initial diagnosis, large tumor size, bilaterality, cellular atypia, and increased mitotic activity are factors indicating a potentially aggressive clinical course and relative poor prognosis.

Identifier: DOID:9002365
Parent terms: is a Ovarian Neoplasms
Evidence codes: ISO sequence orthology

Genes annotated directly (1):
- Gnai2 (G protein subunit alpha i2): ISO from ClinVar
